Organism: Drosophila melanogaster
Source: Alliance of Genome Resources disease annotations

Associated genes (1):
- Tsc1 (Tsc1): implicated, CEA (Tsc1<Q87X>) PMID:11348591; CEA (Tsc1<W243X>) PMID:11348591

Disease: tuberous sclerosis 1
A tuberous sclerosis that is characterized by hamartomas in multiple organ systems and has material basis in heterozygous mutation in the TSC1 gene on chromosome 9q34.
Identifier: DOID:0080324
Synonyms: TSC1
Parent terms: is a tuberous sclerosis
